Organism: Homo sapiens
Source: ChEA3 tissue library, osteoblast
Content: genes co-expressed with the factor in samples of this tissue

Co-expressed genes (300):
UBQLN2, ARHGAP42, E2F3, SLAIN2, FCF1P2, GSPT2, KLF6, NFYA, PRDM2, AADAT, WASF2, ACTR2, MORC2, CCDC47, SEC63, YWHAG, MED1, SEC24D, ZMYND11, ZNF30, YY2, ZNF146, FAM168B, FOXJ2, KPNA3,
ARCN1, AMMECR1L, HIPK1, PABIR1, TPM4, MTPN, MBLAC2, RAB14, AC006449.1, AC006449.2, MTF1, TRAM1L1, CCNJ, ZMPSTE24, ZNF532, ADAMTS2, SDC2, MBTPS2, SLC1A4, ZNF155, PAK2, WDR82, UTP14C, BACE1, KDM1B,
PAFAH1B1, SBDS, WIZ, POFUT1, SPARC, ZFP69, ANKRD52, CREB3L1, KIF1B, STX2, NUDT10, PUM2, JADE3, ARPC5, JRKL, GOLIM4, FAM120A, OTUD4, NECTIN1, MMP16, RRBP1, SEC24B, CAMKK2, ANO6, MED14,
NARS1, ZNF507, ATXN1L, OCRL, NPTN, PRPS1P2, EN1, KRAS, YME1L1, METTL4, DLX5, MTMR2, RIOX2, PJA1, PDPK1, HES1, BCL9, ACVR1, GPC1, KLHL20, AKAP1, SYPL1, ALKBH8, ANKRD11, ATF7,
NCOA6, AKT3, KLHL42, ELMO2, GALNT2, ZFP69B, RAB7B, ATP11A, MTMR9, ZNF469, EIF4G2, PIGM, AZIN1, NOTCH3, HSPA5, ADSS2, C5orf24, MSRB3, RPN2, RP11-835E18.4, MEX3B, DIP2C, NKAPL, PABPC5, SLC7A1,
ROCK1, PPP3R1, PTP4A1, ARL2BP, SNAI2, PARVA, WIPF1, RAB6A, OTUD7A, FAR1, OSBPL11, ICMT, KMT5A, FKBP14, UBE3C, ZBED4, DAGLA, GARS1, ZBTB21, CUL1, EDNRA, SDAD1, KLHDC10, STIMATE, XYLT1,
PROSER1, ADNP, COL1A1, SPECC1L, HIVEP1, SELENOI, CTCF, CBL, CTTNBP2NL, SLC38A1, UBE2Q1, MAP4K5, NAP1L3, MAP1B, NEMF, MAPK1, GNB1, GPAT4, DLGAP4, UBP1, TEX261, SLC38A12, SRPRA, USP7, PRRC2C,
JAG1, RDX, VSTM4, ARHGAP17, PURB, ZDHHC5, TSEN15, SOX6, AC108463.2, PCDHGC3, RP11-686D22.3, ELAC1, RNF216, GUCY2C, TMEM268, MARS1, H1-9P, FUBP3, KCTD15, ARMCX2, PRKACB, IREB2, ZNF275, MMGT1, CALU,
RP11-490K7.4, ZNF41, CNKSR2, AMMECR1, YWHAH, FGFRL1, BLTP3A, ELMOD2, SMIM13, PTPN21, GPR107, KDELR2, VKORC1L1, MPHOSPH10, LRP4, UBLCP1, THNSL1, SMG7, C8orf48, RTL8B, STK39, NCOA5, IKZF4, WDR88, ASNS,
ID4, VCPKMT, SYNJ1, DROSHA, STK17A, GPATCH8, VANGL1, C11orf24, RC3H2, CTA-253N17.1, WAC, TUBB2A, PCYT1A, HS6ST1, INHBA, USP27X, RWDD4, ZNF827, LEPROTL1, MAP10, QSER1, SMC6, RSU1, SMURF1, SPEN,
LARP1, WIPF2, DPY19L2P5, DSTN, ALDH1L2, CD276, LRRFIP1P1, GAREM1, UGDH, WDR41, KIF5B, BICD2, ENTPD5, C22orf23, BPGM, EIF4G1, ARID1A, ABRAXAS2, FERMT2, ALG6, CHAMP1, WDFY1, NOL8, LUZP1, DPY19L3,
RHBDD1, NACAD, DESI2, SERPINH1, ARHGEF2, PEA15, BBS7, AC112497.1, YARS1, COL5A3, TSSK5P, HYOU1, KBTBD8, PLBD1, TSLIG3A, PCGF3, SH3GLB1, TSTD2, SRPRB, KAZN, PSAT1, NHSL2, AGK, WASF1, SGPL1

Transcription factor: TFCP2 (transcription factor CP2)
